Organism: Homo sapiens
Source: MSigDB 2026.2.Hs, GO biological process

Members (6):
- AIFM1 (apoptosis inducing factor mitochondria associated 1)
- CCS (copper chaperone for superoxide dismutase)
- HSPD1 (heat shock protein family D (Hsp60) member 1)
- GFER (growth factor, augmenter of liver regeneration)
- CHCHD4 (coiled-coil-helix-coiled-coil-helix domain containing 4)
- TIMM23 (translocase of inner mitochondrial membrane 23)

Gene set: GOBP_PROTEIN_IMPORT_INTO_MITOCHONDRIAL_INTERMEMBRANE_SPACE
protein import into mitochondrial intermembrane space
Exact source: GO:0045041
